# U12 snRNA binding

Organism: Arabidopsis thaliana
Source: Gene Ontology annotations
Aspect: molecular function
Evidence codes: IBA biological aspect of ancestor; IDA direct assay

Binding to a U12 small nuclear RNA (U12 snRNA).

Genes annotated directly (1):
- AT1G09230 (RNA-binding (RRM/RBD/RNP motifs) family protein): enables, IDA PMID:24606192; IBA

Identifier: GO:0030626
Parent terms: is a snRNA binding
